microRNA set: GO0005640 nuclear outer membrane
Species: Mus musculus
Database: miEAA, miRWalk GO mature

microRNAs (6):
- mmu-miR-26a-5p
- mmu-miR-340-5p
- mmu-miR-34b-5p
- mmu-miR-9-5p
- mmu-miR-124-3p
- mmu-miR-15a-5p
